# CNIH3

Organism: Homo sapiens
Source: miEAA, NPInter mature

microRNAs (6):
hsa-miR-127-5p, hsa-miR-22-3p, hsa-miR-296-3p, hsa-miR-328-3p, hsa-miR-551a, hsa-miR-551b-5p
